Organism: Homo sapiens
Source: MSigDB 2026.2.Hs, GO biological process

Members (13):
- WNT5A (Wnt family member 5A)
- XCL1 (X-C motif chemokine ligand 1)
- ADAM17 (ADAM metallopeptidase domain 17)
- S100A7 (S100 calcium binding protein A7)
- OXSR1 (oxidative stress responsive kinase 1)
- ADAM10 (ADAM metallopeptidase domain 10)
- CCL21 (C-C motif chemokine ligand 21)
- WNK1 (WNK lysine deficient protein kinase 1)
- CXCL10 (C-X-C motif chemokine ligand 10)
- STK39 (serine/threonine kinase 39)
- CCL5 (C-C motif chemokine ligand 5)
- CCR2 (C-C motif chemokine receptor 2)
- CXCL13 (C-X-C motif chemokine ligand 13)

Set: GOBP_REGULATION_OF_T_CELL_CHEMOTAXIS
regulation of T cell chemotaxis
Exact source: GO:0010819
